Monocyte-derived cell, Lung
Mus musculus, CellMarker 2.0

Papers: CD11b + lung dendritic cells at different stages of maturation induce Th17 or Th2 differentiation. Nature communications 2021 (PMID 34413303)
Tissue: Lung
Condition: normal

Marker genes (3):
- Adgre1 (adhesion G protein-coupled receptor E1): reported as F4/80; experiment (PMID 34413303)
- C5ar1 (complement component 5a receptor 1): experiment (PMID 34413303)
- FcγRI: experiment (PMID 34413303)
